# THRB (thyroid hormone receptor beta)

Organism: Homo sapiens
Source: ChEA3 tissue library, fibroblast
Content: genes co-expressed with the factor in samples of this tissue

Co-expressed genes (300):
SDC3, FAM110B, FBXL17, DCUN1D3, KIAA1210, RP11-93O17.2, CNKSR2, PPM1N, BCDIN3D, RP11-113I24.1, RP5-994D16.11, EFR3B, PTGIR, SULT1A1, GPR85, LRRC37A, FGF8, RP11-334E6.2, SYT14, EMX2, RP11-43P5.1, C16orf54, MIA2, PCDHB1, ADH6,
GRIN2A, HMGN1P14, MYOG, FADS3, MTHFD2P1, SLITRK4, MARVELD3, ZNF578, TNFRSF13C, PRCP, TRIM41, ERCC4, UBTFL9, KLHL30, TIMM50, U2AF1L4, TOX4, DNASE1, ARID3A, RNASEH2B, ZNF268, LLNLF-187D8.1, FGF18, ZNF652, LANCL3,
FAM184B, PDE11A, KCNJ3, RPGRIP1, GRM3, DPP6, PDGFA, ZDHHC15, NEUROD1, TRPM4, PAK3, PCDH17, SCUBE1, AMER3, WNT3, SPATA4, ELAVL3, ZNF333, RAB12, VAMP2, PGBD4, CCR4, CFAP157, SRCIN1, RP11-473P24.2,
PRRT2, AC073055.2, CD226, PAX5, GPR35, BTBD7P1, CADPS, FMR1, RUNX3, C10orf67, STRIP2, CD47, TRIM72, SPATA17, CHST5, CELF4, IL5RA, TIAL1, TNFRSF25, ZNF397, ZNF70, CNR2, ZNF100, STK31, AHDC1,
PER2, LRRC4C, HIF3A, SHOX, ZNF280B, RHD, RSRC1, PPIL6, PCDH9, ACVR2A, GDPGP1, ZSWIM1, LTB4R, MON1B, LIPH, GPLD1, TTC39C, MPZL3, DAW1, DENND4A, PPARA, PLD5, RP11-503N18.5, XKR4, MYO9A,
STARD9, PCNX2, ITGAX, MOGAT3, USF1, ARHGEF26, ZBTB20, FGF12, HAUS5, AC000367.1, PAX1, CACNG2, B4GALT1, CACNA1E, CACNA1A, CADM2, ERBB3, RAD52, SERAC1, BTBD9, KCNJ15, CCDC180, LPIN3, MAFF, SENP2,
CAMK2B, ANKS1B, RP11-451G4.2, RSKR, SHROOM1, TTC7B, MDGA2, ADNP, HOMER2, BAP1, RBM22P2, SLC26A4, GPATCH2, CYCSP35, ACSF3, SLC25A48, RGS9, LYPD4, RAD51C, HNRNPA1P54, EMP2, NOG, RPS3AP46, SLITRK5, FFAR2,
HDHD3, GJD2, SLC3A1, MARVELD2, EYA1, CSMD1, PLEKHA3, RNF122, AC083899.1, KLLN, COL19A1, MIR1915HG, KCNMB1, ABC7-42418200C9.1, CTSLP2, KANK1, METTL16, FAM234B, ZNF26, ZNF527, RP11-354K4.1, HNRNPA1P40, LMO3, RAD54L2, RP11-38O23.4,
GABBR2, NLGN3, ANKRD13D, H2BC26, DAAM1, ZNF546, TRIM38, KAT8, CTD-2369P2.10, MS4A2, RBFOX3, TIPE1, PIGX, STAG2, MS4A10, RIPOR2, RP11-44M6.3, SPATA31D5P, HTATSF1P1, PTAFR, CASZ1, AL513523.1, AL513523.2, NOX4, CDC27P1,
CDKAL1, ZNF570, OR6C2, SLC41A2, RP4-569D19.5, SUZ12P1, CCNC, GRIN2B, OR5H1, ICA1L, KIF3B, RP1-34L19.1, USP17L7, RRN3P3, SSH1, CD3G, CDKL1, CARD8, ZNF66, KXD1, MIX23, ECM1P1, CT476828.20, TMEM144, BTN3A2,
MMACHC, FBXO48, REXO1L3P, ZNF320, KLF2P4, SAMD12, PRKN, NIFKP4, CT476828.21, CT476828.5, KIAA0930, TCEANC, GCM1, LGI1, KSR2, ZNF385D, EFCAB11, SRGAP2B, NMD3, KBTBD7, TBC1D3B, LRP2, CT55, SKIDA1, PRLHR,
BIRC3, USP49, CFAP47, SCYL3, RPSAP48, NWD2, EBF1, PARD6B, SLC29A4, PRRG3, C3P1, ZC2HC1C, FILIP1, SPINT2, SFI1, MTND4P31, RALYL, TNIP3, ZNF506, AC091493.1, RP11-680E19.1, MYH7B, GDE1, BPNT1, CRPPA
